Disease: vitamin D-dependent rickets, type 2A
Species: Homo sapiens
Database: GenCC gene-disease validity submissions
Identifier: MONDO:0010186

Genes (1):
- VDR (vitamin D receptor): strong (autosomal recessive, Labcorp Genetics (formerly Invitae)) PMID:10204116 PMID:24246681; definitive (autosomal recessive, G2P) PMID:2177843 PMID:2557627; strong (autosomal recessive, PanelApp Australia) PMID:2849209 PMID:9005998; definitive (autosomal recessive, Natera)
